# GO0031080 nuclear pore outer ring

Organism: Mus musculus
Source: miEAA, miRWalk GO mature

microRNAs (2):
- mmu-miR-124-3p
- mmu-miR-181a-5p
